Organism: Mus musculus
Source: PathWhiz, Enrichment Map gene sets
Note: members projected from human orthologs

Genes (36):
- Rack1 (receptor for activated C kinase 1)
- Rpl11 (ribosomal protein L11)
- Rpl13a (ribosomal protein L13A)
- Rpl17 (ribosomal protein L17)
- Rpl18 (ribosomal protein L18)
- Rpl18a (ribosomal protein L18A)
- Rpl19 (ribosomal protein L19)
- Rpl22 (ribosomal protein L22)
- Rpl23 (ribosomal protein L23)
- Rpl24 (ribosomal protein L24)
- Rpl26 (ribosomal protein L26)
- Rpl32 (ribosomal protein L32)
- Rpl37 (ribosomal protein L37)
- Rpl39 (ribosomal protein L39)
- Rpl4 (ribosomal protein L4)
- Rpl7 (ribosomal protein L7)
- Rplp1 (ribosomal protein lateral stalk subunit P1)
- Rplp2 (ribosomal protein lateral stalk subunit P2)
- Rps10 (ribosomal protein S10)
- Rps11 (ribosomal protein S11)
- Rps14 (ribosomal protein S14)
- Rps15a (ribosomal protein S15A)
- Rps16 (ribosomal protein S16)
- Rps18 (ribosomal protein S18)
- Rps19 (ribosomal protein S19)
- Rps21 (ribosomal protein S21)
- Rps25 (ribosomal protein S25)
- Rps26 (ribosomal protein S26)
- Rps27 (ribosomal protein S27)
- Rps3 (ribosomal protein S3)
- Rps4x (ribosomal protein S4, X-linked)
- Rps5 (ribosomal protein S5)
- Rps7 (ribosomal protein S7)
- Rps9 (ribosomal protein S9)
- Rpsa (ribosomal protein SA)
- Wars1 (tryptophanyl-tRNA synthetase1)

Pathway: Protein Synthesis: Tryptophan
Identifier: PW120526
